Organism: Homo sapiens
Source: Probes & Drugs

Targets (6):
- ABCC8 (ATP binding cassette subfamily C member 8): biochemical pActivity 6.34; cellular pActivity 6.37
- KCNJ8 (potassium inwardly rectifying channel subfamily J member 8): biochemical pActivity 6.34; cellular pActivity 6.37
- KCNA7 (potassium voltage-gated channel subfamily A member 7): blocker
- KCNJ11 (potassium inwardly rectifying channel subfamily J member 11): biochemical pActivity 6.34; cellular pActivity 6.37
- ABCC9 (ATP binding cassette subfamily C member 9): biochemical pActivity 6.34; cellular pActivity 6.37
- KCNC1 (potassium voltage-gated channel subfamily C member 1): blocker

Compound: CROMAKALIM
